Organism: Homo sapiens
Source: miEAA, GO Annotations indirect mature

microRNAs (71):
- hsa-miR-122-5p
- hsa-miR-1226-3p
- hsa-miR-1249-5p
- hsa-miR-1304-3p
- hsa-miR-1321
- hsa-miR-143-5p
- hsa-miR-149-3p
- hsa-miR-1911-3p
- hsa-miR-215-3p
- hsa-miR-2355-3p
- hsa-miR-299-3p
- hsa-miR-3124-5p
- hsa-miR-3135b
- hsa-miR-3153
- hsa-miR-3173-3p
- hsa-miR-324-3p
- hsa-miR-3614-3p
- hsa-miR-3652
- hsa-miR-3664-5p
- hsa-miR-3675-3p
- hsa-miR-370-3p
- hsa-miR-3940-3p
- hsa-miR-4430
- hsa-miR-4437
- hsa-miR-4510
- hsa-miR-4639-3p
- hsa-miR-4684-5p
- hsa-miR-4728-5p
- hsa-miR-4733-3p
- hsa-miR-4739
- hsa-miR-4756-5p
- hsa-miR-4769-3p
- hsa-miR-4779
- hsa-miR-4797-5p
- hsa-miR-5007-5p
- hsa-miR-504-3p
- hsa-miR-548c-3p
- hsa-miR-5580-5p
- hsa-miR-5590-5p
- hsa-miR-561-5p
- hsa-miR-5681a
- hsa-miR-5698
- hsa-miR-6127
- hsa-miR-6129
- hsa-miR-6130
- hsa-miR-6133
- hsa-miR-6499-3p
- hsa-miR-652-3p
- hsa-miR-6722-5p
- hsa-miR-6733-5p
- hsa-miR-6739-5p
- hsa-miR-6748-5p
- hsa-miR-6759-5p
- hsa-miR-676-3p
- hsa-miR-6773-3p
- hsa-miR-6783-5p
- hsa-miR-6785-5p
- hsa-miR-6793-5p
- hsa-miR-6794-3p
- hsa-miR-6797-5p
- hsa-miR-6817-5p
- hsa-miR-6830-5p
- hsa-miR-6835-5p
- hsa-miR-6847-3p
- hsa-miR-6879-3p
- hsa-miR-6881-5p
- hsa-miR-6882-3p
- hsa-miR-6883-5p
- hsa-miR-6891-5p
- hsa-miR-6893-3p
- hsa-miR-942-3p

microRNA set: positive regulation of viral process (GO:0048524)
